# ArgR iModulon

Organism: Escherichia coli K-12 MG1655
Source: iModulonDB, dataset precise278
Method: independent component analysis of an RNA expression compendium
Expression variance explained: 0.00%

Member genes:
- carA (b0032): carbamoyl phosphate synthetase subunit alpha [Nucleotide transport and metabolism]
- xynR (b0272): CP4-6 prophage; DNA-binding transcriptional repressor XynR [Transcription]
- argF (b0273): CP4-6 prophage; ornithine carbamoyltransferase ArgF [Amino acid transport and metabolism]
- dtpD (b0709): dipeptide:H(+) symporter DtpD [Intracellular trafficking, secretion, and vesicular transport]
- artJ (b0860): L-arginine ABC transporter periplasmic binding protein [Amino acid transport and metabolism]
- argA (b2818): N-acetylglutamate synthase [Amino acid transport and metabolism]
- argG (b3172): argininosuccinate synthetase [Nucleotide transport and metabolism]
- argD (b3359): N-acetylornithine aminotransferase/N-succinyldiaminopimelate aminotransferase [Amino acid transport and metabolism]
- argE (b3957): acetylornithine deacetylase [Amino acid transport and metabolism]
- argC (b3958): N-acetylglutamylphosphate reductase [Amino acid transport and metabolism]
- argB (b3959): acetylglutamate kinase [Nucleotide transport and metabolism]
- argH (b3960): argininosuccinate lyase [Amino acid transport and metabolism]
- argI (b4254): ornithine carbamoyltransferase ArgI [Amino acid transport and metabolism]

Regulator: ArgR
Function: Arginine biosynthesis
Category: Amino Acid and Nucleotide Biosynthesis
Overlap with the known regulon: precision 92%, recall 10%
